Perrault syndrome
Danio rerio, Alliance of Genome Resources disease annotations

A syndrome that is characterized by sensorineural hearing loss and ovarian failure.

Identifier: DOID:0050857
Parent terms: is a autosomal recessive disease; is a gonadal dysgenesis; is a syndrome; is a Deafness
Child terms with annotated genes: Perrault syndrome 7 (1); Perrault syndrome 2 (1); Perrault syndrome 6 (1)
Evidence codes: IEA electronic annotation

Associated genes (5):
- clpp (caseinolytic mitochondrial matrix peptidase proteolytic subunit): implicated via orthology, IEA based on CLPP (Hsa), Clpp (Mmu)
- hars (histidyl-tRNA synthetase): implicated via orthology, IEA based on hars-1 (Cel)
- hsd17b4 (hydroxysteroid 17-beta dehydrogenase 4): implicated via orthology, IEA based on HSD17B4 (Hsa)
- lars2 (leucyl-tRNA synthetase 2, mitochondrial): implicated via orthology, IEA based on LARS2 (Hsa), NAM2 (Sce), lars-2 (Cel)
- twnk (twinkle mtDNA helicase): implicated via orthology, IEA based on TWNK (Hsa)

Further genes annotated to more specific terms (2):
dap3, eral1
